Gene list: response to mineralocorticoid
Species: Homo sapiens
Database: Harmonizome dataset GO Biological Process Annotations 2025
Description: Any process that results in a change in state or activity of a cell or an organism (in terms of movement, secretion, enzyme production, gene expression, etc.) as a result of a mineralocorticoid stimulus. Mineralocorticoids are hormonal C21 corticosteroids synthesized from cholesterol and characterized by their similarity to aldosterone. Mineralocorticoids act primarily on water and electrolyte balance. (Gene Ontology, GO_0051385)
Link: http://amigo.geneontology.org/amigo/term/GO:0051385
Set type: biological process
Association: gene-biological process associations from curated gene annotations
Measurement: association by literature curation

Genes (2):
- CSN1S1 (casein alpha s1)
- GPER1 (G protein-coupled estrogen receptor 1)
